PD081991
Homo sapiens, Probes & Drugs

Targets (6):
- PDGFRA (platelet derived growth factor receptor alpha): biochemical pActivity 7.09
- MAPK14 (mitogen-activated protein kinase 14): biochemical pActivity 6.98
- PDGFRB (platelet derived growth factor receptor beta): biochemical pActivity 6.55
- ABL1 (ABL proto-oncogene 1, non-receptor tyrosine kinase): biochemical pActivity 8.28
- FGFR1 (fibroblast growth factor receptor 1): biochemical pActivity 6.82
- SRC (SRC proto-oncogene, non-receptor tyrosine kinase): biochemical pActivity 6.65
